# Li-Fraumeni-Like Syndrome

Organism: Rattus norvegicus
Source: Rat Genome Database disease ontology annotations
Evidence codes: ISO sequence orthology

Genes annotated directly (1):
- Tp53 (tumor protein p53): ISO from ClinVar PMID:11429705

Identifier: DOID:9008828
Parent terms: is a Li-Fraumeni syndrome
